WASHC5 (Homo sapiens): relations recorded in curated interaction databases

WASHC5 interacts with AATK (IntAct/BioGRID) [PMID 35384245]; ACTC1 (BioGRID) [PMID 30890647]; ANKRD27 (IntAct) [PMID 20923837]; AP3B1 (BioGRID) [PMID 35831314]; APBB1 (IntAct) [PMID 24284412]; ARHGEF2 (BioGRID) [PMID 35831314]; ARID4B (BioGRID) [PMID 35831314]; CAPZA1 (IntAct/BioGRID) [PMID 28514442, 33961781, 35831314]; CAPZA2 (IntAct/BioGRID) [PMID 26186194, 26496610, 28514442, 33961781]; CAPZB (IntAct/BioGRID) [PMID 28514442, 33961781, 35271311, 35831314]; CD226 (BioGRID) [PMID 33961781]; CD2AP (BioGRID) [PMID 22863883]; CD70 (BioGRID) [PMID 33961781]; CEP128 (IntAct/BioGRID) [PMID 26638075]; CLTC (BioGRID) [PMID 35831314]; CUL4A (BioGRID) [PMID 32235678]; DOCK7 (BioGRID) [PMID 35831314]; EEF1D (BioGRID) [PMID 33961781]; EFNA4 (BioGRID) [PMID 33961781]; ENTR1 (BioGRID) [PMID 29395067]; ESR2 (BioGRID) [PMID 29509190]; EZR (IntAct/BioGRID) [PMID 29568061]; FAM167A (BioGRID) [PMID 33961781]; FGFR1 (IntAct/BioGRID) [PMID 35384245]; FKBP15 (IntAct/BioGRID) [PMID 20376207, 20923837, 35831314].
WASHC5 interacts with FOXD4L6 (BioGRID) [PMID 33961781]; GPR182 (BioGRID) [PMID 33961781]; HES6 (BioGRID) [PMID 33961781]; HLA-B (BioGRID) [PMID 33961781]; HNF4A (BIND) [PMID 14988562]; HOOK1 (BioGRID) [PMID 28718761]; HOOK3 (BioGRID) [PMID 28718761]; HORMAD2 (BioGRID) [PMID 33961781]; HSPA8 (BioGRID) [PMID 32687490]; HSPD1 (IntAct/BioGRID) [PMID 30021884]; IFITM1 (BioGRID) [PMID 34709727]; IFITM3 (BioGRID) [PMID 34709727]; LMNA (BioGRID) [PMID 22863883]; MEN1 (BioGRID) [PMID 35850772]; MGARP (BioGRID) [PMID 33961781]; MYC (BioGRID) [PMID 29467282]; MYO18A (BioGRID) [PMID 35831314]; NEDD4 (BioGRID) [PMID 35831314]; NPAS1 (BioGRID) [PMID 33961781]; NR2C2 (BioGRID) [PMID 30463901]; NTRK1 (BioGRID) [PMID 25921289]; NTRK3 (IntAct/BioGRID) [PMID 35384245]; PALM2AKAP2 (BioGRID) [PMID 22863883]; PCNA (IntAct) [PMID 28514442]; PER2 (BioGRID) [PMID 33961781].
WASHC5 interacts with PHKA2 (BioGRID) [PMID 22939629]; PLEKHA4 (BioGRID) [PMID 31091453]; PPP6R3 (BioGRID) [PMID 35831314]; PTPRR (IntAct/BioGRID) [PMID 27880917]; PXK (BioGRID) [PMID 33961781]; RAB7A (BioGRID) [PMID 34432599]; RAB9A (IntAct/BioGRID) [PMID 29568061]; RICTOR (BioGRID) [PMID 35973513]; RNF4 (BioGRID) [PMID 29180619]; RO60 (BioGRID) [PMID 35831314]; ROCK2 (BioGRID) [PMID 22863883]; RPA1 (BioGRID) [PMID 24332808]; RPA2 (BioGRID) [PMID 24332808]; RPA3 (BioGRID) [PMID 24332808]; SMAD4 (BioGRID) [PMID 31932471]; SNU13 (BioGRID) [PMID 22863883]; SNX1 (IntAct) [PMID 20923837, 28514442]; SNX2 (IntAct) [PMID 28514442]; SNX27 (BioGRID) [PMID 34315543]; SOHLH1 (BioGRID) [PMID 33961781]; STK16 (BioGRID) [PMID 33961781]; SULT1C4 (BioGRID) [PMID 33961781]; TBC1D5 (IntAct) [PMID 20923837]; TGOLN2 (IntAct/BioGRID) [PMID 29568061]; TRIM67 (BioGRID) [PMID 36215168].
WASHC5 interacts with TWF1 (IntAct) [PMID 20360068]; UBXN6 (BioGRID) [PMID 33961781]; VIRMA (BioGRID) [PMID 29507755]; VNN2 (IntAct/BioGRID) [PMID 28514442, 33961781]; VPS26A (IntAct/BioGRID) [PMID 24819384, 26496610]; VPS26B (IntAct/BioGRID) [PMID 26496610]; VPS29 (BioGRID) [PMID 24819384, 35271311]; VPS35 (IntAct/BioGRID) [PMID 24980502, 35271311]; WASH2P (IntAct) [PMID 28514442]; WASH3P (BioGRID) [PMID 33961781]; WASHC1 (IntAct/BioGRID) [PMID 20923837, 22939629, 28514442]; WASHC2A (IntAct/BioGRID) [PMID 22939629, 28514442, 29778605, 33961781, 35831314]; WASHC2C (IntAct/BioGRID) [PMID 20923837, 28514442, 35831314]; WASHC3 (IntAct/BioGRID) [PMID 22939629, 28514442, 33961781, 35831314]; WASHC4 (IntAct/BioGRID) [PMID 20923837, 22863883, 22939629, 28514442, 35831314]; XPO1 (BioGRID) [PMID 26673895]; ZRANB1 (BioGRID) [PMID 35944360]; ZW10 (BioGRID) [PMID 22863883].
WASHC5 is in a complex with AP3B1 (CORUM) [PMID 23676666]; ARHGEF1 (CORUM) [PMID 23676666]; ARHGEF2 (CORUM) [PMID 23676666]; CAPZA1 (CORUM) [PMID 20498093, 23676666]; CAPZB (CORUM) [PMID 20498093, 23676666]; CLTC (CORUM) [PMID 23676666]; DNM2 (CORUM) [PMID 23676666]; DOCK7 (CORUM) [PMID 23676666]; FKBP15 (CORUM) [PMID 23676666]; NEDD4 (CORUM) [PMID 23676666]; PI4K2A (CORUM) [PMID 23676666]; WASH2P (IntAct) [PMID 14681455, 18159949, 23721880]; WASH3P (IntAct) [PMID 14681455, 18159949, 23721880]; WASH4P (IntAct) [PMID 14681455, 18159949, 23721880]; WASH6P (IntAct) [PMID 14681455, 18159949, 23721880]; WASHC1 (IntAct/CORUM) [PMID 14681455, 18159949, 20498093, 23721880]; WASHC2A (IntAct/CORUM) [PMID 14681455, 18159949, 23676666, 23721880]; WASHC2C (IntAct/CORUM) [PMID 14681455, 18159949, 20498093, 23721880]; WASHC3 (IntAct/CORUM) [PMID 14681455, 18159949, 20498093, 23721880]; WASHC4 (IntAct/CORUM) [PMID 14681455, 18159949, 20498093, 23676666, 23721880].